# ZNF418

Organism: Homo sapiens
Source: miEAA, miRTarBase mature

microRNAs (5):
hsa-miR-30a-3p, hsa-miR-651-3p, hsa-miR-3182, hsa-miR-5093, hsa-miR-3686
